# VC6(WBbt:0004611)

Organism: Caenorhabditis elegans
Source: WormEnrichr library Anatomic Associations WormBase 2018
Set type: genes associated with an anatomical structure

Genes (10):
cdh-3, cho-1, coq-8, dsh-1, lin-11, mab-5, pag-3, prkl-1, unc-17, vang-1
